Organism: Homo sapiens
Source: Harmonizome dataset Pathway Commons Protein-Protein Interactions
Set type: interacting protein
Association: protein-protein associations from low-throughput or high-throughput protein-protein interaction data
Measurement: association by data aggregation

Genes (7):
TFRC, RALA, UBC, SUMO2, SVIL, ACTB, SRGAP2

Gene set: MYO1G
myosin IG. MYO1G is a plasma membrane-associated class I myosin (see MIM 601478) that is abundant in T and B lymphocytes and mast cells (Pierce et al., 2001 [PubMed 11544309]; Patino-Lopez et al., 2010 [PubMed 20071333]).[supplied by OMIM, Jun 2010] (NCBI Entrez Gene Database, 64005)
Link: http://www.ncbi.nlm.nih.gov/gene/64005
